Organism: Homo sapiens
Source: Harmonizome dataset Pathway Commons Protein-Protein Interactions
Set type: interacting protein
Association: protein-protein associations from low-throughput or high-throughput protein-protein interaction data
Measurement: association by data aggregation

Genes (594):
LGALS1, PCBP2, RCOR3, CBX4, HNRNPH2, AIFM2, SDHA, ZC3H7B, RBBP8, CDK2AP1, RCOR2, GATAD2B, RBBP4, GPR158, UHRF2, LOX, PPP2R3B, RBFA, CDV3, ZNF462, LCN12, VBP1, MBD3, EHMT1, HDAC2,
MATN4, SBNO2, TRAP1, ETV3, ALPK3, BBX, CTR9, KIF12, WDFY3, RBBP7, PPA2, NOL4, HDIP1, ZNF586, MRPL14, CREBBP, ELFN1, DDX24, HSD11B2, AKT1, KPNA4, TCF4, TPP1, HDAC9, SNRPN,
TGIF1, KAT2A, KPNA6, POTEF, RALGAPA1, NR2F1, NRIP1, HGD, EMSY, USP36, SPEN, APC, CNTN5, PSMA3, TNR, H2AZ1, ACTL6B, UBC, KLF10, UBP1, CNOT4, SDF4, ITGAL, MDM2, BCL3,
NAV3, IGF2BP2, HIPK2, PFDN5, TFCP2, UBA52, SMAD6, BEND3, H3-4, INO80E, RPS27L, KDM1A, DNTTIP1, POLG, PDHA2, BRMS1, TERF2IP, ERP44, ZNF609, RFX7, POTEE, FAM117B, KLF12, ACADM, NAIP,
GEMIN5, MAX, FUNDC1, CTNNA1, RBFOX2, IL16, ZNF687, SMYD4, RNF111, THYN1, ARID4B, APEX1, PHF20, TRPM1, OTUD4, NFATC2, ZNF740, PAK1, SMARCC2, ZEB1, FLNA, IKZF3, ACTA2, MDC1, NCOR1,
ATXN1L, DDX47, ZEB2, USP10, TBL2, HSP90AA1, ZMYM3, SH3RF1, DNMT1, JUN, TMPRSS11A, BRMS1L, MARCHF10, ULK1, HCFC2, PRDM16, ZMYM2, TNRC18, GEMIN2, ARID1A, H1-1, MECOM, TNPO1, PSMC1, EHHADH,
DDX51, ZBTB40, IMMT, AP4B1, HK1, FASTKD1, DHX58, BRCA1, PARP2, PSMD2, BCL6, H3-3A, TBL1X, SMTN, LRP1B, HDAC1, NRF1, ESD, RB1, SMAD4, BICRA, PFDN2, AHNAK2, MIB1, MIER2,
HMG20A, MTA3, PDLIM4, HDAC3, WIZ, RUNX1, ARG1, CDC23, SUCLG2, RREB1, MAP3K5, ADH5, CSF1, ATP5PO, MIER1, ELAVL1, POP4, SAP130, CPSF2, ABCA9, MAST4, DPM1, SNRPD2, PRKAA1, DDX39B,
ZBTB7B, ZHX3, SIN3B, H2AC4, OPHN1, NPC1L1, TPH1, MAP3K7, UQCRFS1, EEF1A1P5, PRG4, HNRNPF, KIAA0319, HNRNPH1, CEP68, HIC1, POTEI, USP24, RPS21, ZNF703, TMEM131L, CACNA1G, PADI2, BRD10, BRWD1,
EEF1A2, XYLT1, KEAP1, ACACA, CDYL, TBL1XR1, BRD7, MCM4, EXOSC1, IDH2, ZBTB2, CYP2U1, USF2, TRERF1, TERF2, NFIC, ARID2, DENND6B, FRMPD4, RAD50, DUSP15, CLOCK, QPCTL, CEP55, CSMD2,
H2BC14, CDK5RAP2, BPTF, ZNF335, TUBG1, BTAF1, ABCB1, SMARCA5, ADNP, SOBP, ORC4, HSPA5, YEATS2, RPS16, ZBTB7A, LEF1, ZNF106, SAMD9L, FRMD6, TUBA1A, AJAP1, ATP6V1D, IRS4, LUZP1, FZD10,
PNN, MTA2, DYNC1LI1, CKAP5, SNX19, XKRX, WDR5, RAI2, PRKCSH, RRM1, YAF2, CLEC11A, HOXB5, DIRAS2, TRAK1, ZMYND8, ZZZ3, PKNOX1, POTEJ, NOS1, HADHB, LMO4, ARFGAP1, PCNA, DENND3,
AGK, H3C2, GTF2I, TDG, SMARCE1, INSM1, EEF1A1, TCF7L1, ETV6, HSPB1, SUCLG1, PRR11, FZR1, MUC5AC, H3C15, SMAD2, KANK2, ARID4A, TCF7L2, PHF21A, KMT2A, LGALS7B, TUBB4B, MRTFA, EP300,
CFL1, HPF1, PKM, RAG1, ZNF592, CLSTN1, LCOR, PRKAR1B, BMPR2, PGD, IL1B, ZNF541, GTF3C4, SMAD1, DACT1, ESRRA, NUP98, ACTC1, IKZF2, EEF1D, OBSCN, ECT2, NR2F2, MYO1D, ABRA,
HNRNPC, ZNF366, ZFHX3, BCL11B, TRABD2A, ATM, FOXC2, KAT2B, H3-5, ABCA1, ZNF354B, SINHCAF, DIP2B, PLOD2, SIN3A, TRRAP, SMARCA4, PLXDC2, SP3, MAPK8, TUBA1C, CSNK2A1, MYC, RRP1B, TFCP2L1,
MCF2L2, TUBB, KALRN, ACTG2, FOXP1, ING1, RPP30, ZNF512B, NPR1, DGCR6, ST6GALNAC6, POLR3A, HDAC5, RERE, MFHAS1, GTF2B, UBE2I, LCORL, EP400, NPTX2, PHF12, PFDN6, TOPBP1, AGPAT1, BCL11A,
KARS1, NFIA, NR2F6, ZNF219, TRMT61A, ING2, CHAF1B, ZNF516, SAP30, ZC3H18, TUBB3, MAGI1, FERMT3, CHD4, CTBP2, LDB2, MAGEB10, ELK3, SP1, SYNE1, HSPA4, MIER3, SMC6, SGO2, CSNK2B,
RUNX2, TFAP4, ZNF521, PREX2, CCM2L, NLK, TP53, FANCM, MAP3K1, EPC1, PLEKHH1, RPRD2, TUFM, AHNAK, SAP30L, UBTF, UBA1, SQOR, PPIP5K2, DNAJB12, IKZF4, NGEF, RPL26L1, HOXA10, ANLN,
BAG3, GABRR1, KCNG3, SERPINH1, SEC11C, CFAP91, CDC42EP1, LNX1, HMGB3, MUC3A, ZNF827, HMGB2, POLE2, MTCL3, ACACB, CYBA, THAP11, EHMT2, KIF20B, MTA1, VPS35, KPNA1, SLC25A10, SATB1, USP48,
SHE, PIAS2, NRDC, CNOT11, RPS2, CABIN1, MYO18A, DYNLRB1, CCT3, GATAD1, DNAH8, PLA2G4A, KLF4, PRRC2A, LIMS1, SMARCB1, PDS5B, MRGBP, ARID5B, KLF3, IKZF1, BUB1, MAP1A, MTRF1, TAF2,
FOXP2, MIDEAS, PHF6, CTNNB1, MBD2, HSD17B4, GFPT1, GATAD2A, HMG20B, HMGB1, KPNA3, ADAMTS20, NME2, ERBIN, PALD1, NCOR2, WIPF1, LBX2, HSPH1, CALD1, RIMS2, BAHCC1, SUDS3, CBFB, C4A,
RBBP5, ZBTB18, PITX2, PPP6R3, BCORL1, MED12L, ATP5F1C, MCTP2, ZFPM2, CTCF, HEMGN, CKAP4, HIRA, TRAF3, SACS, RCOR1, PML, ZBP1, PTBP1, MAP7D1, ORC3, TEX2, TBP, TXN, GSE1,
NOMO2, CHRAC1, RAN, ELAC2, CENPV, CEP170, CROCC, PWWP2A, RBM39, PLK1, SHANK2, SNRPF, SIPA1L3, CAVIN3, BAG2, TENM2, FAF2, SETX, FN1, VRK1, CHD3, NFIL3, TNFRSF18, HTT, FOSL2,
KDM5A, SPATA31H1, ZZEF1, TUBA4A, TNS2, TUBB6, TTF2, CALCOCO2, ARNT2, RBM10, RAB11FIP5, GSK3B, H4C6, CDC26, SOX2, SLC25A3, ZNF217, HDAC4, S100A8

Gene list: CTBP1
C-terminal binding protein 1. This gene encodes a protein that binds to the C-terminus of adenovirus E1A proteins. This phosphoprotein is a transcriptional repressor and may play a role during cellular proliferation. This protein and the product of a second closely related gene, CTBP2, can dimerize. Both proteins can also interact with a polycomb group protein complex which participates in regulation of gene expression during development. Alternative splicing of transcripts from this gene results in multiple transcript variants. [provided by RefSeq, Jul 2008] (NCBI Entrez Gene Database, 1487)
Link: http://www.ncbi.nlm.nih.gov/gene/1487
